HYCC2 (Homo sapiens): relations recorded in curated interaction databases

HYCC2 interacts with APP (BioGRID) [PMID 21832049]; C2orf50 (BioGRID) [PMID 33961781]; CDH1 (BioGRID) [PMID 25468996]; DAPK1 (IntAct/BioGRID) [PMID 29513927]; DCAF4 (BioGRID) [PMID 30945288]; DDX39A (BioGRID) [PMID 32393512]; EGFR (BioGRID) [PMID 28065597]; ENG (IntAct) [PMID 31540324]; ESR2 (BioGRID) [PMID 29509190]; GOLGA2 (IntAct/BioGRID) [PMID 21516116, 25416956]; HRAS (IntAct) [PMID 30194290]; KRAS (IntAct/BioGRID) [PMID 30194290]; MEOX1 (IntAct/BioGRID) [PMID 32296183]; NRAS (IntAct/BioGRID) [PMID 30194290]; PDCL2 (BioGRID) [PMID 32296183]; PI4KA (BioGRID) [PMID 35271311]; TRIM27 (IntAct/BioGRID) [PMID 25416956]; TTC7B (IntAct/BioGRID) [PMID 32296183]; ZRANB1 (BioGRID) [PMID 35944360].